Coagulation factor VIII (F8)
Therapeutic Target Database, successful target

Gene: F8
Synonyms: Procoagulant component; F8C; Antihemophilic factor; AHF
Function: Factor VIII, along with calcium and phospholipid, acts as a cofactor for F9/factor IXa when it converts F10/factor X to the activated form, factor Xa.

Drugs by highest clinical status
Approved: Factor 8 (modulator); Eloctate (modulator); Efanesoctocog alfa; Drotrecogin alfa (inhibitor)
Preregistration: SK-NBP601 (inhibitor)
Phase 3: N8-GP (modulator); OBI-1 (modulator); BAY 94-9027 (modulator); Plasma derived factor VIII PEGylated liposomal (modulator); Turoctocog alfa (modulator); Valoctocogene roxaparvovec; Milademetan; PF-07055480; Recombinant von Willebrand factor/recombinant Factor VIII complex (modulator)
Phase 2: BAY 794980 (modulator); TB-402
Phase 1/2: BAY2599023; SPK-8016; SPK-8011; TAK-754
Investigative: LA-N8 (modulator); Factor VIII-XTEN (modulator); Full-length Factor VIII molecule (modulator); Human recombinant factor VIII (modulator); Simoctocog alfa (modulator); Long-acting factor VIII (modulator); GPG-290 (inhibitor); LG-889 (modulator); LG-888 (stimulator); IATX-FVIII (inhibitor); SMaRT FVIII (modulator)
